Organism: Bos taurus
Source: Gene Ontology annotations
Aspect: biological process
Evidence codes: IEA electronic annotation

Genes annotated directly (3):
- A0AAA9T4D8: involved in, IEA
- NUDT19 (nudix hydrolase 19): involved in, IEA
- VNN1 (vanin 1): involved in, IEA

GO term: coenzyme A catabolic process
The chemical reactions and pathways resulting in the breakdown of coenzyme A, 3'-phosphoadenosine-(5')diphospho(4')pantatheine, an acyl carrier in many acylation and acyl-transfer reactions in which the intermediate is a thiol ester.
Identifier: GO:0015938
Synonyms: CoA catabolism; coenzyme A breakdown; coenzyme A catabolism; coenzyme A degradation
Parent terms: is a coenzyme A metabolic process; is a sulfur compound catabolic process; is a purine-containing compound catabolic process; is a nucleoside phosphate catabolic process
